Set: PMC8522094-12906 2021 3425 MOESM1 ESM.docx-3-BUB1 BUB1
Species: Homo sapiens
Database: Enrichr library Rummagene kinases
Study: PMC8522094
Set type: gene sets mined from supplementary tables of open-access papers
Resource: https://rummagene.com/

Genes (11):
PAPOLA, DSCC1, TREM1, POPDC3, CHRDL1, HP1BP3, TRNP1, ACER2, ARHGAP10, EGLN3, ABHD4
